# axonal transport (GO:0098930)

Organism: Caenorhabditis elegans
Source: WormEnrichr library GO Biological Process GeneRIF Predicted zscore
Set type: genes predicted for the term from their co-expression with genes already linked to it

Genes (200):
ubc-17, T28D6.4, sma-9, rbc-1, nlg-1, lim-9, lin-59, cab-1, tmc-1, DH11.5, unc-14, Y43F8C.3, rhgf-1, ZK265.7, klp-4, unc-80, tpa-1, cla-1, cdh-1, lge-1, rbf-1, clh-2, nhr-1, shn-1, rimb-1,
exc-7, jnk-1, F21D12.3, zfh-2, syd-1, pitp-1, madd-4, arcp-1, bam-2, dgk-5, clip-1, nrx-1, F54G2.1, seb-3, gbb-1, cpna-5, T13H5.1, plc-1, T23F2.2, pde-4, rgs-6, ZC581.9, lgc-39, spc-1, sad-1,
gar-2, ptp-3, daf-5, unc-103, kcc-2, lad-2, lfi-1, inx-1, F28E10.1, mig-39, unc-44, max-1, sipa-1, unc-53, cfi-1, unc-1, lec-3, W03G11.4, gfrl-1, ilcr-1, unc-79, egl-19, kin-1, H10E21.5, tax-6,
unc-7, dyn-1, zfp-1, F32B5.7, unc-36, fmil-1, unc-49, ptp-1, gpa-7, atgp-1, kin-2, C03H5.6, camt-1, rpm-1, marc-5, ctbp-1, unc-70, jph-1, kcnl-1, abts-3, hif-1, dop-2, rpy-1, pghm-1, tub-2,
trk-1, unc-13, qui-1, Y39G10AR.11, K05F1.6, dgk-1, frm-3, trp-2, plx-2, aex-3, Y73F8A.5, gpcp-1, ckr-2, che-12, shl-1, hda-4, nep-11, unc-41, C26D10.6, exp-2, cdka-1, spv-1, mca-3, Y64G10A.7, dnbp-1,
nrsn-1, Y54G2A.26, gbb-2, unc-31, unc-9, C34F6.10, H11E01.3, T12A7.2, unc-16, dmsr-8, rig-3, unc-10, zoo-1, dyc-1, K09F5.6, dop-5, wdfy-3, ccb-1, tba-5, ida-1, hlh-30, fln-2, apa-2, unc-104, acy-1,
mgl-2, egl-8, twk-2, F10E7.9, pde-1, unc-77, pll-1, tom-1, frm-8, cest-19, T28D6.5, jac-1, nlr-1, dep-1, dgk-3, bug-1, tag-180, syg-1, nep-21, unc-73, egl-2, unc-18, lev-10, tyra-3, lin-14,
slo-2, unc-2, ptl-1, mec-1, twk-39, unc-64, ZK287.1, tbc-16, pdfr-1, glc-3, klc-2, mpz-1, jip-1, unc-68, mfsd-6, egl-10, B0198.3, olrn-1, cha-1, slo-1, che-3, madd-2, nca-2, zag-1, kin-29
